547 min post first-cleavage Ce
Caenorhabditis elegans, WormBase development annotations

The time period encompassing the 547th minute post first cleavage at 20 Centigrade with respect to Sulston's lineage tree.

Identifier: WBls:0000658
Parent terms: is a occurrent; is a C. elegans life stage occurring during 3-fold embryo; part of 3-fold embryo Ce

Genes expressed at this stage: WBPaper00040986 (56):
- dhhc-10 (Palmitoyltransferase)
- pha-4 (Defective pharyngeal development protein 4)
- cep-1 (Transcription factor cep-1)
- lin-26 (Transcription factor lin-26)
- ceh-43 (Homeobox domain-containing protein;Homeobox protein ceh-43)
- attf-4 (AT hook-containing protein attf-4)
- ttx-3 (LIM/homeobox protein ttx-3)
- madf-10 (MADF domain-containing protein)
- gadr-1 (pseudo)
- dsl-1 (Delta-like protein dsl-1)
- R144.3 (C2H2-type domain-containing protein)
- pgp-3 (Multidrug resistance protein pgp-3)
- F21D5.9 (C2H2-type domain-containing protein)
- unc-130 (Forkhead box protein unc-130)
- tps-2 (Alpha,alpha-trehalose-phosphate synthase;Trehalose-6-phosphate phosphatase C-terminal domain-containing protein)
- ceh-21 (Homeobox protein ceh-21)
- mnm-2 (Zinc finger protein mnm-2)
- nhr-171 (Nuclear receptor domain-containing protein)
- sup-37 (C2H2-type domain-containing protein)
- nfyb-1 (Nuclear transcription factor Y subunit nfyb-1)
- cnd-1 (Neurogenic differentiation factor 1)
- C50F7.5 (Basic proline-rich protein)
- cdc-5L (Cell division cycle 5-like protein)
- elt-6 (Transcription factor elt-6)
- nhr-23 (Nuclear hormone receptor family member nhr-23)
- sdz-28 (BTB domain-containing protein)
- saeg-2 (Suppressor of activated egl-4 protein 2)
- myrf-2 (Myelin regulatory factor homolog 2, N-terminal)
- nhr-25 (Nuclear hormone receptor family member nhr-25)
- rad-54.L2 (Helicase ARIP4;Helicase ATP-binding domain-containing protein)
- ama-1 (DNA-directed RNA polymerase II subunit RPB1)
- ceh-16 (Homeobox protein engrailed-like ceh-16)
- eor-1 (C2H2-type domain-containing protein;Zinc finger protein)
- zip-8 (bZIP transcription factor 8)
- nhr-69 (Nuclear hormone receptor family member nhr-69)
- egl-5 (Homeobox protein egl-5)
- ceh-41 (Homeobox domain-containing protein)
- nhr-49 (NR LBD domain-containing protein;Nuclear hormone receptor family member nhr-49)
- glp-1 (glp-1/Notch intracellular domain)
- ges-1 (Gut esterase 1)
- fkh-4 (Forkhead box protein fkh-4)
- C25D7.10 (TPT domain-containing protein)
- alr-1 (Homeobox ARX homolog alr-1)
- swsn-7 (ARID domain-containing protein;SWI/SNF chromatin remodeling complex subunit swsn-7)
- lsy-27 (Zinc finger protein lsy-27)
- moe-3 (CCCH-type zinc finger protein moe-3)
- nhr-68 (NR LBD domain-containing protein;Nuclear hormone receptor family member nhr-68)
- mab-5 (Homeobox protein mab-5)
- ceh-6 (Homeobox protein ceh-6)
- die-1 (C2H2-type domain-containing protein)
- lin-39 (Homeobox protein lin-39)
- egl-27 (Egg-laying defective protein 27;GATA-type domain-containing protein)
- elt-1 (GATA-type domain-containing protein;Transcription factor elt-1)
- tbx-8 (T-box transcription factor tbx-8)
- pal-1 (Homeobox protein pal-1)
- rbm-26 (C3H1-type domain-containing protein;RRM domain-containing protein)
